Organism: Homo sapiens
Source: miEAA, miRBase Seed family mature

microRNAs (1):
- hsa-miR-1228-3p

microRNA set: CACACCU
